# regulation of myoblast differentiation

Organism: Homo sapiens
Source: Harmonizome dataset GO Biological Process Annotations 2015
Set type: biological process

Any process that modulates the frequency, rate or extent of myoblast differentiation. A myoblast is a mononucleate cell type that, by fusion with other myoblasts, gives rise to the myotubes that eventually develop into skeletal muscle fibers. (Gene Ontology, GO_0045661)

Genes (41):
ANKRD2 BMP4 BOC BTG1 CAPN3 CCL17 CMTM5 CXCL10 CXCL14 CXCL9 DDIT3 FLT3LG GDF3 HIF1AN ID3 IGFBP3 IL18 IL36G ILK KLHL41 MAPK14 MBNL3 MEF2C MKX MSTN
MYF5 MYF6 MYOCD MYOD1 MYOG NMRK2 NOTCH1 PLCB1 PRICKLE1 SMYD1 SOX8 SOX9 TBX3 TGFB1 TNF TNFSF14

Link: http://amigo.geneontology.org/amigo/term/GO:0045661
